uncharacterized-4
Escherichia coli K-12, iModulonDB, PRECISE 278

Function: Unknown Function
Category: Uncharacterized
Method: independent component analysis of RNA-seq profiles; genes with weights of opposite sign move in opposite directions

Genes (10):
- rpsU (30S ribosomal subunit protein S21): weight +0.149
- ybcJ (putative RNA-binding protein YbcJ): weight +0.141
- acrZ (multidrug efflux pump accessory protein AcrZ): weight +0.141
- yqjK (PF13997 family protein YqjK): weight +0.109
- hokB (toxin HokB): weight +0.092
- yeiS (DUF2542 domain-containing protein YeiS): weight +0.086
- ubiK (ubiquinone biosynthesis accessory factor UbiK): weight +0.085
- yfcZ (DUF406 domain-containing protein YfcZ): weight +0.084
- b2092_2: weight +0.078
- cheW (chemotaxis protein CheW): weight +0.074
